Organism: Homo sapiens
Source: miEAA, miRPathDB GO Cellular component mature

microRNAs (11):
- hsa-miR-103a-3p
- hsa-miR-185-5p
- hsa-miR-31-3p
- hsa-miR-3162-5p
- hsa-miR-34c-3p
- hsa-miR-4666a-5p
- hsa-miR-4714-5p
- hsa-miR-497-5p
- hsa-miR-6750-5p
- hsa-miR-6781-5p
- hsa-miR-6822-5p

microRNA set: RNA cap binding complex
